Gene list: BAP1
Species: Homo sapiens
Database: Harmonizome dataset Pathway Commons Protein-Protein Interactions
Description: BRCA1 associated protein-1 (ubiquitin carboxy-terminal hydrolase). This gene belongs to the ubiquitin C-terminal hydrolase subfamily of deubiquitinating enzymes that are involved in the removal of ubiquitin from proteins. The encoded enzyme binds to the breast cancer type 1 susceptibility protein (BRCA1) via the RING finger domain of the latter and acts as a tumor suppressor. In addition, the enzyme may be involved in regulation of transcription, regulation of cell cycle and growth, response to DNA damage and chromatin dynamics. Germline mutations in this gene may be associated with tumor predisposition syndrome (TPDS), which involves increased risk of cancers including malignant mesothelioma, uveal melanoma and cutaneous melanoma. [provided by RefSeq, May 2013] (NCBI Entrez Gene Database, 8314)
Link: http://www.ncbi.nlm.nih.gov/gene/8314
Set type: interacting protein
Association: protein-protein associations from low-throughput or high-throughput protein-protein interaction data
Measurement: association by data aggregation

Genes (41):
AHCYL2, ANAPC7, ANKHD1, ANKRD17, ASXL1, ASXL2, BRCA1, CBX1, CBX3, EFNA2, EIF4EBP3, ELF2, FOXK1, FOXK2, H2AC19, H2AC20, HAT1, HCFC1, HSPA1B, HSPA2, HSPA9, IPO4, IPO5, KDM1B, OGT,
PPM1G, PRDM10, PSME3, PTEN, RARA, RBBP7, TRIM63, UBC, UBE2O, USP15, USP2, USP21, USP28, YY1, ZBTB35, ZC3H13
